# GO0033689 negative regulation of osteoblast proliferation

Organism: Rattus norvegicus
Source: miEAA, miRWalk GO mature

microRNAs (4):
rno-miR-23b-3p rno-miR-1-3p rno-miR-15b-5p rno-miR-16-5p
